Organism: Xenopus laevis
Source: Gene Ontology annotations
Aspect: biological process
Evidence codes: IMP mutant phenotype

Genes annotated directly (1):
- hey1.S (hes related family bHLH transcription factor with YRPW motif 1 S homeolog): acts upstream of or within, IMP PMID:16818449

Further genes annotated to more specific terms (1):
wt1.S

GO term: specification of proximal tubule identity
The process in which the proximal tubule of the kidney nephron acquires its identity.
Identifier: GO:0072082
Parent terms: is a specification of nephron tubule identity; part of proximal tubule morphogenesis
Child terms with annotated genes: specification of pronephric proximal tubule identity (1)
